Pathway: Inhibitory synaptic transmission pathway
Species: Homo sapiens
Database: Rat Genome Database Pathway Ontology annotations
Description: Synaptic transmission, or neurotransmission is the pathway of neuron-to-neuron signaling via the chemical synapse and mediated by neurotransmitters. Their effect can be excitatory or inhibitory and many neurotransmitters can exert either effect. The major inhibitory neurotransmitter is gamma-aminobutyric acid (GABA).
Identifier: PW:0000456
Parent terms: is a neuron-to-neuron signaling pathway via the chemical synapse
Evidence codes: ISO sequence orthology

Genes annotated directly (3):
- GLRB (glycine receptor beta): ISO PMID:14749434
- GLRA1 (glycine receptor alpha 1): ISO PMID:14749434
- GPHN (gephyrin): ISO PMID:14976213
